Organism: Homo sapiens
Source: TransmiR v3, literature

Activated microRNAs (6):
- hsa-mir-1-1: PMID 15951802
- hsa-mir-1-2: PMID 15951802
- hsa-mir-143: PMID 19720868, 21673106
- hsa-mir-145: feedback loop; PMID 19720868, 21673106
- hsa-mir-206: PMID 28342807
- hsa-mir-30a: vascular smooth muscle cells, ChIP, Luciferase reporter assay; PMID 35136037

Transcription factor: MYOCD (myocardin)
